# ectopic axon outgrowth

Organism: Caenorhabditis elegans
Source: WormBase phenotype annotations

Neurons exhibit axon outgrowth in locations not normally found in controls.

Genes whose perturbation gives this phenotype (24):
- vang-1 (Vang-like protein): (allele) WB:WBVar00250415
- unc-75 (RRM domain-containing protein): (allele) WBPaper00006029
- sax-2 (MOR2-PAG1_N domain-containing protein;Protein furry C-terminal domain-containing protein): (allele) WBPaper00027335
- wsp-1 (CRIB domain-containing protein): (allele) WBPaper00032090
- unc-34 (VASP tetramerization domain-containing protein;VASP_tetra domain-containing protein;WH1 domain-containing protein): (allele) WBPaper00032090
- hlh-8 (Twist-related protein): (allele) WBPaper00006029
- egl-2 (Potassium voltage-gated channel protein eag): (allele) WBPaper00006029
- unc-13 (Phorbol ester/diacylglycerol-binding protein unc-13;Protein kinase C): (allele) WBPaper00006029
- cwn-1 (Protein Wnt-1): (allele) WBPaper00026706
- ehbp-1 (EH domain-binding protein 1): (allele) WBPaper00052994; (RNAi) WBPaper00052994
- rac-2 (Ras-related protein rac-2): (RNAi) WBPaper00005607
- R06C1.15: (allele) WBPaper00032090
- fmo-4 (Flavin-containing monooxygenase): (allele) WBPaper00052994; (RNAi) WBPaper00052994
- unc-104 (Kinesin-like protein unc-104): (allele) WBPaper00006029
- rax-6: (allele) WBPaper00027335
- cwn-2 (Protein Wnt-2): (allele) WBPaper00026706
- madd-2 (E3 ubiquitin-protein ligase TRIM9): (allele) WBPaper00027335
- wve-1 (WH2 domain-containing protein;Wiskott-Aldrich syndrome protein family member): (allele) WBPaper00032090
- unc-25 (Glutamate decarboxylase;Glutamate decarboxylase 1): (allele) WBPaper00006029
- fmo-5 (Flavin-containing monooxygenase): (allele) WBPaper00052994; (RNAi) WBPaper00052994
- fmo-1 (Flavin-containing monooxygenase): (allele) WBPaper00052994
- cfz-2 (Frizzled-2): (allele) WBPaper00026706
- ceh-17 (Homeobox protein ceh-17): (allele) WBPaper00004283
- hlh-3 (Helix-loop-helix protein 3): (allele) WBPaper00031977

Identifier: WBPhenotype:0002490
Parent terms: is a axon outgrowth variant; is a ectopic neurite outgrowth
